GO term: oligosaccharyl transferase activity
Species: Bos taurus
Database: Gene Ontology annotations
Description: Catalysis of the transfer of a oligosaccharyl group to an acceptor molecule, typically another carbohydrate or a lipid.
Identifier: GO:0004576
Synonyms: oligosaccharide transferase activity
Parent terms: is a hexosyltransferase activity
Child terms with annotated genes: dolichyl-diphosphooligosaccharide-protein glycotransferase activity (2)
Aspect: molecular function
Evidence codes: IEA electronic annotation

Genes annotated directly (2):
- STT3A (STT3 oligosaccharyltransferase complex catalytic subunit A): enables, IEA
- STT3B (STT3 oligosaccharyltransferase complex catalytic subunit B): enables, IEA
